Organism: Homo sapiens
Source: TFLink, small-scale evidence (part 1 of 2)

Targets (487):
- ABCA1 (ATP binding cassette subfamily A member 1): chromatin immunoprecipitation assay, inferred by curator [ReMap, TRRUST]; PMID 29126285, 10884428, 17887732, 29087512, 11264984
- ABCB1 (ATP binding cassette subfamily B member 1): inferred by curator [TRRUST]; PMID 10860921, 8103518, 7565762, 10644769, 29087512
- ABCB8 (ATP binding cassette subfamily B member 8): chromatin immunoprecipitation assay, inferred by curator [ReMap, TRRUST]; PMID 29087512, 29126285, 21046154
- ABCC1: chromatin immunoprecipitation assay, inferred by curator [ReMap, TRRUST]; PMID 29087512, 23765166, 29126285
- ABCC3: chromatin immunoprecipitation assay, inferred by curator [ReMap, TRRUST]; PMID 10772892, 29087512, 29126285, 17272513
- ABCG2: inferred by curator [TRRUST]; PMID 21465479, 29087512
- ACAN: inferred by curator [TRRUST]; PMID 12081893, 29087512
- ACO1: chromatin immunoprecipitation assay, inferred by curator [ReMap, TRRUST]; PMID 29126285, 29087512, 16886906
- ACVRL1: inferred by curator [TRRUST]; PMID 29087512, 20587022
- ADA (adenosine deaminase): chromatin immunoprecipitation assay, inferred by curator [ReMap, TRRUST]; PMID 29126285, 29087512, 8127716
- ADAM10: chromatin immunoprecipitation assay, inferred by curator [ReMap, TRRUST]; PMID 29087512, 21854868, 29126285
- ADAM17: chromatin immunoprecipitation assay, inferred by curator [ReMap, TRRUST]; PMID 19772640, 29087512, 29126285, 22705645
- ADAM23: inferred by curator [TRRUST]; PMID 20851106, 29087512
- ADAM28: chromatin immunoprecipitation assay, inferred by curator [ReMap, TRRUST]; PMID 20851106, 29087512, 29126285
- ADH6: inferred by curator [TRRUST]; PMID 12004059, 29087512
- ADIPOQ: inferred by curator [TRRUST]; PMID 29087512, 12378384
- ADRA1A: chromatin immunoprecipitation assay, inferred by curator [ReMap, TRRUST]; PMID 29087512, 29126285, 10520459
- ADRA1D: chromatin immunoprecipitation assay, inferred by curator [ReMap, TRRUST]; PMID 29087512, 29126285, 10520459
- ADRA2B: chromatin immunoprecipitation assay, inferred by curator [ReMap, TRRUST]; PMID 29087512, 29126285, 15037199
- ADRB3: inferred by curator [TRRUST]; PMID 29087512, 11316759
- AGT: chromatin immunoprecipitation assay, inferred by curator [ReMap, TRRUST]; PMID 29087512, 29126285, 12032593
- AGTR1: inferred by curator [TRRUST]; PMID 11072083, 29087512, 15507319, 22282354
- AHR: chromatin immunoprecipitation assay, inferred by curator [ReMap, TRRUST]; PMID 29087512, 29126285, 16410262
- ALOX12: chromatin immunoprecipitation assay, inferred by curator [ReMap, TRRUST]; PMID 16118214, 29126285, 14518567, 29087512, 9164849
- ALOX15B: inferred by curator [TRRUST]; PMID 29087512, 15247906
- ALOX5: inferred by curator [TRRUST]; PMID 9062372, 10436859, 2251250, 29087512, 19781662
- AMACR: chromatin immunoprecipitation assay, inferred by curator [ReMap, TRRUST]; PMID 19148275, 29087512, 29126285
- AMH: chromatin immunoprecipitation assay, inferred by curator [ReMap, TRRUST]; PMID 29087512, 29126285, 18034423
- APAF1 (apoptotic peptidase activating factor 1): chromatin immunoprecipitation assay, inferred by curator [ReMap, TRRUST]; PMID 15972851, 29087512, 29126285
- APEX1: chromatin immunoprecipitation assay, inferred by curator [ReMap, TRRUST]; PMID 7534297, 29087512, 29126285, 18208837
- APLNR: inferred by curator [TRRUST]; PMID 29087512, 17309882
- APOA1: chromatin immunoprecipitation assay, inferred by curator [ReMap, TRRUST]; PMID 10829013, 29087512, 29126285
- APOC3: chromatin immunoprecipitation assay, inferred by curator [ReMap, TRRUST]; PMID 29126285, 29087512, 7640286
- APOE: chromatin immunoprecipitation assay, inferred by curator [ReMap, TRRUST]; PMID 29126285, 29087512, 11229886
- APP: inferred by curator [TRRUST]; PMID 15673661, 29087512, 8015372
- AR: chromatin immunoprecipitation assay, inferred by curator [ReMap, TRRUST]; PMID 29126285, 18430409, 15661808, 10773882, 29087512
- AREG: chromatin immunoprecipitation assay, inferred by curator [ReMap, TRRUST]; PMID 14742435, 29087512, 29126285
- ARF6: chromatin immunoprecipitation assay, inferred by curator [ReMap, TRRUST]; PMID 29087512, 29126285, 19642173
- ASPN: inferred by curator [TRRUST]; PMID 29087512, 21528154
- ATF2: chromatin immunoprecipitation assay, inferred by curator [ReMap, TRRUST]; PMID 29087512, 2145272, 29126285
- ATM: chromatin immunoprecipitation assay, inferred by curator [ReMap, TRRUST]; PMID 29087512, 29126285, 11466608
- ATP2A2: chromatin immunoprecipitation assay, inferred by curator [ReMap, TRRUST]; PMID 29126285, 14613864, 29087512, 17597815
- ATP2A3: chromatin immunoprecipitation assay, inferred by curator [ReMap, TRRUST]; PMID 22851172, 29087512, 29126285
- ATP2C1: chromatin immunoprecipitation assay, inferred by curator [ReMap, TRRUST]; PMID 29087512, 29126285, 15955096
- B4GALT1 (beta-1,4-galactosyltransferase 1): chromatin immunoprecipitation assay, inferred by curator [ReMap, TRRUST]; PMID 29087512, 17557191, 29126285
- B4GALT5: chromatin immunoprecipitation assay, inferred by curator [ReMap, TRRUST]; PMID 29087512, 15263012, 29126285, 16873896
- BACE1: chromatin immunoprecipitation assay, inferred by curator [ReMap, TRRUST]; PMID 29126285, 15681800, 22275252, 15857888, 21712774, 29087512
- BACE2: inferred by curator [TRRUST]; PMID 29087512, 15857888
- BAG2: chromatin immunoprecipitation assay, inferred by curator [ReMap, TRRUST]; PMID 29087512, 29126285, 22146591
- BAX (BCL2 associated X, apoptosis regulator): chromatin immunoprecipitation assay, inferred by curator [ReMap, TRRUST]; PMID 11278953, 29087512, 29126285
- BCL2: chromatin immunoprecipitation assay, inferred by curator [ReMap, TRRUST]; PMID 10542244, 29087512, 29126285
- BDKRB1: inferred by curator [TRRUST]; PMID 29087512, 10842322
- BIRC5: chromatin immunoprecipitation assay, inferred by curator [ReMap, TRRUST]; PMID 29126285, 29087512, 22334592, 17124180
- BLMH (bleomycin hydrolase): chromatin immunoprecipitation assay, inferred by curator [ReMap, TRRUST]; PMID 21190945, 29087512, 29126285
- BRCA1: chromatin immunoprecipitation assay, inferred by curator [ReMap, TRRUST]; PMID 19466541, 29087512, 29126285
- BRD7: chromatin immunoprecipitation assay, inferred by curator [ReMap, TRRUST]; PMID 29126285, 29087512, 19111069, 16792505
- BSG: chromatin immunoprecipitation assay, inferred by curator [ReMap, TRRUST]; PMID 29126285, 20384626, 20629990, 29087512, 11814679
- BTK: chromatin immunoprecipitation assay, inferred by curator [ReMap, TRRUST]; PMID 29087512, 29126285, 10362515
- C1QBP: inferred by curator [TRRUST]; PMID 29087512, 11278463
- C4A: inferred by curator [TRRUST]; PMID 9574539, 29087512
- C4B;C4B_2: inferred by curator [TRRUST]; PMID 9574539, 29087512
- CA9: chromatin immunoprecipitation assay, inferred by curator [ReMap, TRRUST]; PMID 12615703, 29087512, 29126285, 16270297
- CASP3: chromatin immunoprecipitation assay, inferred by curator [ReMap, TRRUST]; PMID 11773055, 29087512, 29126285
- CAT: chromatin immunoprecipitation assay, inferred by curator [ReMap, TRRUST]; PMID 29126285, 29087512, 11479230
- CAV1: chromatin immunoprecipitation assay, inferred by curator [ReMap, TRRUST]; PMID 10684646, 29087512, 29126285
- CBFB (core-binding factor subunit beta): chromatin immunoprecipitation assay, inferred by curator [ReMap, TRRUST]; PMID 9064279, 29087512, 29126285
- CBS (cystathionine beta-synthase): inferred by curator [TRRUST]; PMID 20392694, 11415440, 14670973, 29087512
- CCK: inferred by curator [TRRUST]; PMID 29087512, 8561897
- CCL2: chromatin immunoprecipitation assay, inferred by curator [ORegAnno, PAZAR, ReMap, TRRUST]; PMID 29126285, 26578589, 18971253, 10644332, 29087512, 12488502
- CCL5: inferred by curator [TRRUST]; PMID 11259372, 29087512
- CCN2 (cellular communication network factor 2): chromatin immunoprecipitation assay, inferred by curator [ReMap, TRRUST]; PMID 29087512, 12888575, 29126285
- CCNA2: chromatin immunoprecipitation assay, inferred by curator [ReMap, TRRUST]; PMID 29087512, 29126285, 18368381
- CCND1: chromatin immunoprecipitation assay, inferred by curator [ReMap, TRRUST]; PMID 22415074, 29126285, 19755513, 10908361, 11024050, 29087512 and 1 more
- CCND2 (cyclin D2): chromatin immunoprecipitation assay, inferred by curator [ReMap, TRRUST]; PMID 29126285, 29087512, 11160217, 9339900
- CD14 (CD14 molecule): chromatin immunoprecipitation assay, inferred by curator [ReMap, TRRUST]; PMID 29087512, 11698458, 29126285, 17203216
- CD151: chromatin immunoprecipitation assay, inferred by curator [ReMap, TRRUST]; PMID 29087512, 29126285, 20149781
- CD163: inferred by curator [TRRUST]; PMID 29087512, 10725797
- CD1D: chromatin immunoprecipitation assay, inferred by curator [ReMap, TRRUST]; PMID 29087512, 22419072, 29126285
- CD28: chromatin immunoprecipitation assay, inferred by curator [ReMap, TRRUST]; PMID 10510368, 29087512, 29126285
- CD2AP: chromatin immunoprecipitation assay, inferred by curator [ReMap, TRRUST]; PMID 21604172, 29087512, 29126285
- CD44: chromatin immunoprecipitation assay, inferred by curator [ReMap, TRRUST]; PMID 12972613, 29087512, 29126285
- CD83 (CD83 molecule): inferred by curator [TRRUST]; PMID 29087512, 12182451
- CD99: chromatin immunoprecipitation assay, inferred by curator [ReMap, TRRUST]; PMID 29087512, 17473187, 29126285
- CDC42BPG: chromatin immunoprecipitation assay, inferred by curator [ReMap, TRRUST]; PMID 29087512, 29126285, 15194684
- CDH15: chromatin immunoprecipitation assay, inferred by curator [ReMap, TRRUST]; PMID 29087512, 29126285, 19882246
- CDH2: chromatin immunoprecipitation assay, inferred by curator [ReMap, TRRUST]; PMID 15541732, 29087512, 29126285
- CDH3: inferred by curator [TRRUST]; PMID 29087512, 19882246
- CDK4: chromatin immunoprecipitation assay, inferred by curator [ReMap, TRRUST]; PMID 29126285, 29087512, 19017637
- CDK6: chromatin immunoprecipitation assay, inferred by curator [ReMap, TRRUST]; PMID 29087512, 29126285, 11297539
- CDKN1A: chromatin immunoprecipitation assay, inferred by curator [ORegAnno, PAZAR, ReMap, TRRUST]; PMID 14527674, 15033443, 29126285, 18210215, 12773551, 21325288 and 15 more
- CDKN1B: chromatin immunoprecipitation assay, inferred by curator [ReMap, TRRUST]; PMID 22415074, 29126285, 12907235, 10542271, 15951157, 16518840 and 2 more
- CDKN2A: chromatin immunoprecipitation assay, inferred by curator [ReMap, TRRUST]; PMID 29126285, 17370299, 21830402, 29087512, 10649433
- CDKN2B: chromatin immunoprecipitation assay, inferred by curator [ReMap, TRRUST]; PMID 29126285, 29087512, 10649433, 7592908
- CENPH: chromatin immunoprecipitation assay, inferred by curator [ReMap, TRRUST]; PMID 22682030, 29087512, 29126285
- CENPW: chromatin immunoprecipitation assay, inferred by curator [ReMap, TRRUST]; PMID 20180024, 29087512, 29126285
- CERS2: chromatin immunoprecipitation assay, inferred by curator [ReMap, TRRUST]; PMID 29087512, 29126285, 22169644
- CES1: chromatin immunoprecipitation assay, inferred by curator [ReMap, TRRUST]; PMID 29087512, 29126285, 11409902
- CETP: inferred by curator [TRRUST]; PMID 10669650, 29087512, 12730302
- CFTR: inferred by curator [TRRUST]; PMID 29087512, 16877677
- CHGA: chromatin immunoprecipitation assay, inferred by curator [ReMap, TRRUST]; PMID 29087512, 29126285, 1819225
- CHI3L1 (chitinase 3 like 1): inferred by curator [TRRUST]; PMID 29087512, 12933821
- CHRNB4: inferred by curator [TRRUST]; PMID 29087512, 10771000
- CHST4: inferred by curator [TRRUST]; PMID 22446378, 29087512
- CIC: chromatin immunoprecipitation assay, inferred by curator [ReMap, TRRUST]; PMID 29087512, 29126285, 18706393
- CLDN3: chromatin immunoprecipitation assay, inferred by curator [ReMap, TRRUST]; PMID 29087512, 29126285, 17986852
- COL11A2: inferred by curator [TRRUST]; PMID 16734381, 29087512
- COL18A1: chromatin immunoprecipitation assay, inferred by curator [ReMap, TRRUST]; PMID 29087512, 11093745, 29126285
- COL1A1: inferred by curator [TRRUST]; PMID 12138160, 10091149, 10775443, 7504695, 16564026, 10082137 and 2 more
- COL2A1: chromatin immunoprecipitation assay, inferred by curator [ReMap, TRRUST]; PMID 18065760, 12888570, 29126285, 29087512
- COL7A1: chromatin immunoprecipitation assay, inferred by curator [ReMap, TRRUST]; PMID 9092567, 29087512, 29126285, 10980546
- COMP: inferred by curator [TRRUST]; PMID 11223338, 29087512
- CREB1: chromatin immunoprecipitation assay, inferred by curator [ReMap, TRRUST]; PMID 29087512, 17937658, 29126285
- CREM: chromatin immunoprecipitation assay, inferred by curator [ReMap, TRRUST]; PMID 29126285, 29087512, 21757709
- CRMP1: inferred by curator [TRRUST]; PMID 18524846, 29087512
- CSNK2A1: chromatin immunoprecipitation assay, inferred by curator [ReMap, TRRUST]; PMID 19027835, 29087512, 29126285
- CTSB: inferred by curator [TRRUST]; PMID 10701774, 29087512
- CTSL: chromatin immunoprecipitation assay, inferred by curator [ReMap, TRRUST]; PMID 29087512, 29126285, 11742542
- CXADR (CXADR cell adhesion molecule): inferred by curator [TRRUST]; PMID 22190856, 29087512
- CXCL1: chromatin immunoprecipitation assay, inferred by curator [ReMap, TRRUST]; PMID 7479086, 29087512, 29126285, 11112786
- CXCL14: inferred by curator [TRRUST]; PMID 22382027, 29087512
- CXCL5: chromatin immunoprecipitation assay, inferred by curator [ReMap, TRRUST]; PMID 11559712, 29087512, 29126285
- CYP17A1: inferred by curator [TRRUST]; PMID 29087512, 11463853, 11379008
- CYP19A1: inferred by curator [TRRUST]; PMID 29087512, 15072557
- CYP1B1: chromatin immunoprecipitation assay, inferred by curator [ReMap, TRRUST]; PMID 12801909, 29087512, 29126285
- CYP27A1: chromatin immunoprecipitation assay, inferred by curator [ReMap, TRRUST]; PMID 11867220, 29087512, 29126285
- CYP2F1 (cytochrome P450 family 2 subfamily F member 1): inferred by curator [TRRUST]; PMID 15860659, 29087512
- CYP3A4: inferred by curator [TRRUST]; PMID 15100175, 29087512
- CYP3A5: inferred by curator [TRRUST]; PMID 29087512, 11485307
- CYP3A7: inferred by curator [TRRUST]; PMID 29087512, 11495920
- CYP7A1 (cytochrome P450 family 7 subfamily A member 1): chromatin immunoprecipitation assay, inferred by curator [ReMap, TRRUST]; PMID 9875228, 29087512, 29126285
- CYP7B1: inferred by curator [TRRUST]; PMID 11470525, 29087512
- DBF4: chromatin immunoprecipitation assay, inferred by curator [ReMap, TRRUST]; PMID 29087512, 29126285, 12420215
- DCK: chromatin immunoprecipitation assay, inferred by curator [ReMap, TRRUST]; PMID 29087512, 29126285, 20544528
- DDB1: inferred by curator [TRRUST]; PMID 12527763, 29087512
- DDB2: chromatin immunoprecipitation assay, inferred by curator [ReMap, TRRUST]; PMID 12527763, 29087512, 29126285
- DEAF1: chromatin immunoprecipitation assay, inferred by curator [ReMap, TRRUST]; PMID 29126285, 29087512, 8055899
- DHCR24: chromatin immunoprecipitation assay, inferred by curator [ReMap, TRRUST]; PMID 29087512, 29126285, 22431021
- DMRT1: chromatin immunoprecipitation assay, inferred by curator [ReMap, TRRUST]; PMID 29087512, 29126285, 11870074
- DNASE2: chromatin immunoprecipitation assay, inferred by curator [ReMap, TRRUST]; PMID 29087512, 29126285, 12694199
- DNMT1: chromatin immunoprecipitation assay, inferred by curator [ReMap, TRRUST]; PMID 29126285, 19211935, 19201992, 20570896, 29087512
- DNMT3A: chromatin immunoprecipitation assay, inferred by curator [ReMap, TRRUST]; PMID 29087512, 29126285, 15362956
- DNMT3B: chromatin immunoprecipitation assay, inferred by curator [ReMap, TRRUST]; PMID 29087512, 29126285, 15362956
- DPYSL2: chromatin immunoprecipitation assay, inferred by curator [ReMap, TRRUST]; PMID 15207709, 29087512, 29126285
- DRG2: chromatin immunoprecipitation assay, inferred by curator [ReMap, TRRUST]; PMID 29087512, 21296692, 29126285
- E2F1: chromatin immunoprecipitation assay, inferred by curator [ReMap, TRRUST]; PMID 10446910, 29087512, 29126285
- EAPP (E2F associated phosphoprotein): chromatin immunoprecipitation assay, inferred by curator [ReMap, TRRUST]; PMID 29087512, 29126285, 18588995
- EDNRB: inferred by curator [TRRUST]; PMID 16623715, 29087512, 16921166
- EGF: inferred by curator [TRRUST]; PMID 29087512, 2833511
- EGFR: chromatin immunoprecipitation assay, inferred by curator [ReMap, TRRUST]; PMID 19538880, 29126285, 21464950, 18202149, 18575762, 10830317 and 1 more
- EGR1: chromatin immunoprecipitation assay, inferred by curator [ReMap, TRRUST]; PMID 10826704, 29087512, 29126285, 8349585
- ELF4: inferred by curator [TRRUST]; PMID 29087512, 15907486
- ELMO3: chromatin immunoprecipitation assay, inferred by curator [ReMap, TRRUST]; PMID 29126285, 29087512, 20127720
- ENG: inferred by curator [TRRUST]; PMID 21146604, 29087512
- EPO (erythropoietin): chromatin immunoprecipitation assay, inferred by curator [ReMap, TRRUST]; PMID 29087512, 29126285, 14741200
- EPOR: chromatin immunoprecipitation assay, inferred by curator [ReMap, TRRUST]; PMID 29126285, 23577103, 8521844, 7659529, 29087512
- EPX: inferred by curator [TRRUST]; PMID 29087512, 14741200
- ERBB2: chromatin immunoprecipitation assay, inferred by curator [ReMap, TRRUST]; PMID 22553354, 29087512, 29126285, 12802284
- ERVW-1: inferred by curator [TRRUST]; PMID 15888734, 29087512
- ESR1: inferred by curator [TRRUST]; PMID 21235772, 29087512, 12237165
- EZR: chromatin immunoprecipitation assay, inferred by curator [ReMap, TRRUST]; PMID 19164283, 29087512, 29126285
- F10: chromatin immunoprecipitation assay, inferred by curator [ReMap, TRRUST]; PMID 29087512, 29126285, 8567696
- F2R: chromatin immunoprecipitation assay, inferred by curator [ReMap, TRRUST]; PMID 29087512, 29126285, 9494121
- F3: chromatin immunoprecipitation assay, inferred by curator [ReMap, TRRUST]; PMID 10707957, 29087512, 8576248, 29126285
- F7: chromatin immunoprecipitation assay, inferred by curator [ReMap, TRRUST]; PMID 9716591, 29087512, 29126285
- FABP6: inferred by curator [TRRUST]; PMID 11684682, 29087512
- FAM110A: chromatin immunoprecipitation assay, inferred by curator [ReMap, TRRUST]; PMID 29087512, 29126285, 8567696
- FAS: chromatin immunoprecipitation assay, inferred by curator [ReMap, TRRUST]; PMID 29126285, 9261184, 10871852, 10022897, 9300785, 29087512 and 1 more
- FASLG: inferred by curator [TRRUST]; PMID 12655294, 29087512, 15004200, 14563113
- FASN: chromatin immunoprecipitation assay, inferred by curator [ReMap, TRRUST]; PMID 29126285, 9261184, 10871852, 10022897, 9300785, 29087512 and 1 more
- FBLN1: inferred by curator [TRRUST]; PMID 29087512, 11829738
- FBN1 (fibrillin 1): chromatin immunoprecipitation assay, inferred by curator [ReMap, TRRUST]; PMID 29087512, 29126285, 23860323
- FBP1: inferred by curator [TRRUST]; PMID 11023824, 29087512
- FES: inferred by curator [TRRUST]; PMID 29087512, 8657143
- FGFBP1: inferred by curator [TRRUST]; PMID 10871606, 29087512
- FGFR1: chromatin immunoprecipitation assay, inferred by curator [ReMap, TRRUST]; PMID 23569208, 29087512, 29126285
- FGFR3: chromatin immunoprecipitation assay, inferred by curator [ReMap, TRRUST]; PMID 29126285, 29087512, 22334592
- FGL2: inferred by curator [TRRUST]; PMID 11170750, 29087512
- FMR1: chromatin immunoprecipitation assay, inferred by curator [ReMap, TRRUST]; PMID 9328468, 29126285, 16500891, 29087512, 10612627, 15175277
- FOLR1 (folate receptor alpha): inferred by curator [TRRUST]; PMID 29087512, 12566316
- FOS: chromatin immunoprecipitation assay, inferred by curator [ReMap, TRRUST]; PMID 29087512, 29126285, 9528985
- FOXM1: chromatin immunoprecipitation assay, inferred by curator [ReMap, TRRUST]; PMID 29087512, 29126285, 20372080
- FPGS: inferred by curator [TRRUST]; PMID 20072153, 29087512
- FUT4: chromatin immunoprecipitation assay, inferred by curator [ReMap, TRRUST]; PMID 29087512, 23959823, 29126285
- FXR2: chromatin immunoprecipitation assay, inferred by curator [ReMap, TRRUST]; PMID 16886907, 29087512, 29126285
- GAST: chromatin immunoprecipitation assay, inferred by curator [ReMap, TRRUST]; PMID 15613302, 29087512, 29126285, 2566164
- GATA3: chromatin immunoprecipitation assay, inferred by curator [ReMap, TRRUST]; PMID 29087512, 29126285, 15486968
- GCLC: inferred by curator [TRRUST]; PMID 18245173, 29087512, 15342415
- GDA: inferred by curator [TRRUST]; PMID 29087512, 11369448
- GDF5: chromatin immunoprecipitation assay, inferred by curator [ReMap, TRRUST]; PMID 29126285, 29087512, 24861163
- GFER: chromatin immunoprecipitation assay, inferred by curator [ReMap, TRRUST]; PMID 29087512, 29126285, 18513187
- GH2: inferred by curator [TRRUST]; PMID 1427648, 29087512
- GIPR: chromatin immunoprecipitation assay, inferred by curator [ReMap, TRRUST]; PMID 29126285, 29087512, 16087722
- GJA1 (gap junction protein alpha 1): chromatin immunoprecipitation assay, inferred by curator [ReMap, TRRUST]; PMID 19679555, 29087512, 29126285, 10421804
- GLYAT: inferred by curator [TRRUST]; PMID 29087512, 11479230
- GM2A: chromatin immunoprecipitation assay, inferred by curator [ReMap, TRRUST]; PMID 29087512, 29126285, 10987359
- GPR39: chromatin immunoprecipitation assay, inferred by curator [ReMap, TRRUST]; PMID 29126285, 29087512, 17488974
- GRIN1: chromatin immunoprecipitation assay, inferred by curator [ReMap, TRRUST]; PMID 15950782, 29087512, 29126285
- GRK2: chromatin immunoprecipitation assay, inferred by curator [ReMap, TRRUST]; PMID 29087512, 12423667, 29126285
- GSPT1 (G1 to S phase transition 1): chromatin immunoprecipitation assay, inferred by curator [ReMap, TRRUST]; PMID 29087512, 22580340, 29126285
- GSTP1: chromatin immunoprecipitation assay, inferred by curator [ReMap, TRRUST]; PMID 29126285, 29087512, 8557630
- GUCY2C: inferred by curator [TRRUST]; PMID 11111087, 29087512, 15129808
- H4C1;H4C2;H4C3;H4C4;H4C5;H4C6;H4C8;H4C9;H4C11;H4C12;H4C13;H4C14;H4C15;H4-16: chromatin immunoprecipitation assay, inferred by curator [ReMap, TRRUST]; PMID 29126285, 29087512, 7779811
- HAS2: chromatin immunoprecipitation assay, inferred by curator [ReMap, TRRUST]; PMID 29087512, 21795679, 29126285
- HBEGF: chromatin immunoprecipitation assay, inferred by curator [ReMap, TRRUST]; PMID 29087512, 22641673, 29126285
- HBZ: inferred by curator [TRRUST]; PMID 29087512, 22696638
- HCN2: chromatin immunoprecipitation assay, inferred by curator [ReMap, TRRUST]; PMID 19471099, 29087512, 29126285
- HCN4: inferred by curator [TRRUST]; PMID 19471099, 29087512
- HDAC4: chromatin immunoprecipitation assay, inferred by curator [ReMap, TRRUST]; PMID 29087512, 29126285, 16280357
- HGF: inferred by curator [TRRUST]; PMID 9223667, 29087512
- HLA-G: inferred by curator [TRRUST]; PMID 11137218, 29087512
- HMGA1: chromatin immunoprecipitation assay, inferred by curator [ReMap, TRRUST]; PMID 17510387, 29087512, 29126285, 22389255
- HMGA2: chromatin immunoprecipitation assay, inferred by curator [ReMap, TRRUST]; PMID 11802722, 29087512, 29126285
- HNF4A: chromatin immunoprecipitation assay, inferred by curator [ReMap, TRRUST]; PMID 23307400, 29087512, 29126285
- HOXB7: chromatin immunoprecipitation assay, inferred by curator [ReMap, TRRUST]; PMID 29087512, 29126285, 12697323
- HPR: chromatin immunoprecipitation assay, inferred by curator [ReMap, TRRUST]; PMID 12088866, 29087512, 29126285
- HRAS: chromatin immunoprecipitation assay, inferred by curator [ReMap, TRRUST]; PMID 29087512, 21931711, 29126285, 3012774
- HSD11B2: chromatin immunoprecipitation assay, inferred by curator [ReMap, TRRUST]; PMID 29087512, 17551100, 29126285
- HSD17B1: chromatin immunoprecipitation assay, inferred by curator [ReMap, TRRUST]; PMID 9231796, 29087512, 29126285
- HSD17B11: chromatin immunoprecipitation assay, inferred by curator [ReMap, TRRUST]; PMID 21549806, 29087512, 29126285
- HSD17B2: inferred by curator [TRRUST]; PMID 29087512, 18270252, 16807381
- HSD3B1: inferred by curator [TRRUST]; PMID 8584035, 29087512
- HTR1A: inferred by curator [TRRUST]; PMID 29087512, 8626793
- HTT: chromatin immunoprecipitation assay, inferred by curator [ReMap, TRRUST]; PMID 29087512, 29126285, 22399227
- HYAL1: inferred by curator [TRRUST]; PMID 18718911, 29087512
- ICAM1: chromatin immunoprecipitation assay, inferred by curator [ReMap, TRRUST]; PMID 29087512, 29126285, 15480988
- ID4: chromatin immunoprecipitation assay, inferred by curator [ReMap, TRRUST]; PMID 29087512, 29126285, 9516472
- IFNGR1: chromatin immunoprecipitation assay, inferred by curator [ReMap, TRRUST]; PMID 29126285, 29087512, 11477089
- IGF1R: chromatin immunoprecipitation assay, inferred by curator [ReMap, TRRUST]; PMID 29087512, 29126285, 15345673
- IGF2: inferred by curator [TRRUST]; PMID 11327698, 11336542, 10606246, 29087512, 9610618
- IGFBP1: chromatin immunoprecipitation assay, inferred by curator [ReMap, TRRUST]; PMID 29126285, 29087512, 2849945
- IGFBP3: chromatin immunoprecipitation assay, inferred by curator [ReMap, TRRUST]; PMID 12200149, 29087512, 29126285
- IGFBP4: chromatin immunoprecipitation assay, inferred by curator [ReMap, TRRUST]; PMID 10342835, 29087512, 29126285
- IL10: inferred by curator [TRRUST]; PMID 21309719, 11278848, 29087512, 17202341
- IL2: inferred by curator [TRRUST]; PMID 29087512, 8814256
- IL2RB: inferred by curator [TRRUST]; PMID 29087512, 9199305
- IL3: inferred by curator [TRRUST]; PMID 8454603, 29087512
- IL6: inferred by curator [TRRUST]; PMID 18502099, 29087512
- IMPDH2: chromatin immunoprecipitation assay, inferred by curator [ReMap, TRRUST]; PMID 29087512, 29126285, 7896827
- INPP5J (inositol polyphosphate-5-phosphatase J): inferred by curator [TRRUST]; PMID 23443536, 29087512
- INSR: chromatin immunoprecipitation assay, inferred by curator [ReMap, TRRUST]; PMID 7983788, 29126285, 16707431, 29087512, 1311316
- IRF5: chromatin immunoprecipitation assay, inferred by curator [ReMap, TRRUST]; PMID 29087512, 29126285, 20127100
- IRS2: chromatin immunoprecipitation assay, inferred by curator [ReMap, TRRUST]; PMID 19755487, 29087512, 29126285, 19875459
- ISG20: chromatin immunoprecipitation assay, inferred by curator [ReMap, TRRUST]; PMID 29087512, 29126285, 10871365
- ITGA2: chromatin immunoprecipitation assay, inferred by curator [ReMap, TRRUST]; PMID 29126285, 11313353, 29087512, 11238113
- ITGA5: chromatin immunoprecipitation assay, inferred by curator [ReMap, TRRUST]; PMID 18775869, 29087512, 29126285
- ITGAD: inferred by curator [TRRUST]; PMID 10722744, 29087512

Transcription factor: DAND5 (DAN domain BMP antagonist family member 5)
